# mitochondrial calcium ion transmembrane transport

Organism: Gallus gallus
Source: Gene Ontology annotations
Aspect: biological process
Evidence codes: IBA biological aspect of ancestor; IEA electronic annotation; ISS sequence or structural similarity

The process in which a calcium ion (Ca2+) is transported across a mitochondrial membrane, into or out of the mitochondrion.

Genes annotated directly (3):
- LETM1 (leucine zipper and EF-hand containing transmembrane protein 1): involved in, IBA; IEA; ISS
- SLC8B1 (solute carrier family 8 member B1): involved in, ISS
- LETM2 (leucine zipper and EF-hand containing transmembrane protein 2): involved in, IBA

Genes annotated directly: involved in, IEA (9):
MCUR1 SMDT1 A0A8V0X7R9 MICU2 MICU3 MICU1 MCU GHITM COX16

Further genes annotated to more specific terms (2):
- AFG3L2 (AFG3 like matrix AAA peptidase subunit 2)
- MAIP1 (matrix AAA peptidase interacting protein 1)

Identifier: GO:0006851
Synonyms: mitochondrial calcium transport
Parent terms: is a calcium ion transmembrane transport
Child terms with annotated genes: calcium import into the mitochondrion (8); calcium export from the mitochondrion (4)
